Transcription factor: ZNF274 (zinc finger protein 274)
Species: Homo sapiens
Database: ChEA3 tissue library, endocrine glands
Content: genes co-expressed with the factor in samples of this tissue

Co-expressed genes (300):
TAC4, PLCE1, ZNF418, FAM117A, ACTG1P9, CCP110, ZNF563, ANKLE1, EEF1GP2, GON4L, L3MBTL1, N4BP2L1, SLC13A1, SYNRG, IQCC, DENND2C, GOLGA2P5, FBXO7, AK7, ANKRD12, RP11-453N18.1, LDB1, CTD-2554C21.2, ANKHD1, ZNF134,
KLHDC4, HNRNPA1P39, TMEM213, OPRD1, AQP6, LILRA5, RILPL1, DGKE, SPRING1, PHF8, CRCP, METTL2B, CCDC186, HNRNPA1P8, LIAS, SAFB2, RP11-12M9.4, WTIP, PKNOX1, LRRC8A, CCDC40, MAPDA, SPATS2, VPS50, OSBPL3,
SEC11C, RP11-33O4.2, PIAS2, PTCHD1, TACC2, LTB4R, MBIP, HOOK2, RPL7P44, NUMB, GINM1, BLNK, RP11-203F10.6, POTEG, FNBP1P1, RFX1, SCAPER, PTGR2, SERTAD3, CBFA2T2, BTBD19, POU6F1, ALS2, MNMIP1, RP11-507K12.1,
ZNF483, USP4, ATXN7L1, ABCA17P, PGS1, BCAP29, CICP27, AC083862.6, ESCO2, DNAH6, ZNF799, RGL4, PDE4B, ZNF257, MCUR1, MKRN3, OSGEP, ZNF844, ZNF710, HERC2P4, NPHP1, HNRNPA1P4, NFATC2, ILKAP, CC2D1A,
ARID1A, POLR1C, TMEM192, PNPT1, ZNF266, STX18, DYNC1LI2, ACTG1P11, ACTG1P2, ZGRF1, SH2D6, CXXC4, PLRG1, SLC29A4, WEE1, OR9A3P, PXK, ZNF300, RP11-619A10.1, FRG2C, GREB1L, AC009961.5, USP50, SLC2A11, RP11-462B18.3,
DNAI7, SERPINI2, UGT3A1, FBXW4P1, ENKUR, ZNFX1, RP11-147L13.7, ZNF587B, FLT3LG, STRN3, STAG2, RPL23AP65, ZNF440, ZNF136, RP11-815J4.5, XTBD1P1, RP11-232D9.2, GXYLT1P2, ENTR1P2, RBM25, MGC2752, LY75-CD302, RPSAP44, SELENOWP1, AC073464.4,
RP11-624J6.2, RP11-23J18.1, CFAP43, MAMDC4, ERICH4, EXOC3L2, RWDD3, CLXN, BCAS4, CACTIN, SYN3, ZNF2, EZH1, P4HTM, PLEKHH2, TLCD4-RWDD3, TUBGCP6, KCNJ14, CSNK1A1L, MILR1, GLCCI1, PLXNB1, GABRE, MAP4K2, SLC12A8,
RASSF1, ORM2, ACVR2A, CLEC18A, APOF, PRRT3, BAHD1, GPM6B, IFT122, AC005019.2, FBXO11, RP11-481K16.2, NELL1, AC096649.1, RP11-1166P10.7, AC010492.5, SLC43A2, FASLG, PLSCR5, RP11-959F10.5, C15orf40, REL, CTD-2015H6.2, ERF, SPIRE2,
CCL23, CDK10, DDX6, AC025750.5, CTB-16J4.1, CATSPER4, KANSL1, NOXRED1, HIGD1AP1, RPL12P10, RBM18, ZFAND2B, ARRDC1, AL358852.1, CXXC5, ZNF10, ALOX5, ZNF430, FAM47E, RP11-420H19.3, HIPK2, SETD4, PARP15, RP1-228P16.7, ORC2,
FMR1, EEF1GP8, GTPBP1, RP11-25H11.1, ARHGDIG, ENOPH1, ANXA3, CES4A, SACK1C, GOLGA8R, RPL12P25, MCUB, ADAM5, PARD6B, CTC-543D15.1, IGBP1P1, ANPEP, RBP5, HOXB8, MAGT1, SLC52A1, ZC3H14, CCDC17, DOCK3, DOCK6,
AFDN, SLX1A, MPZL3, EIF3LP2, CTTNBP2, SNX29P1, SEC14L4, CCDC120, AC004813.1, RADX, SIK3, LOC102724594, AC093106.4, FAM180B, CDKL3, RP11-3L10.3, WDR19, ZDHHC8BP, CCNB3P1, ADAMTSL4, ZNF527, BRAF, IQUB, LZTFL1, ZNF789,
HNRNPA1P38, AC009362.2, KATNAL2, DRC8, SNX2, RPL23AP71, AC006539.3, RP11-529H20.3, CCT6P2, RP11-288H12.3, FUBP1, ABI3, RP13-228J13.6, OR2W2P, BRCA1, DHDDS, ACTG1P20, HUS1, ZNF738, KRT8P26, DDX24, PREX2, CHD2, RP11-173A8.2, CTD-2552B11.3
